# maleylacetoacetate isomerase activity

Organism: Rattus norvegicus
Source: Gene Ontology annotations
Aspect: molecular function
Evidence codes: IBA biological aspect of ancestor; IEA electronic annotation; ISO sequence orthology

Catalysis of the reaction: 4-maleylacetoacetate = 4-fumarylacetoacetate.

Genes annotated directly (1):
- Gstz1 (glutathione S-transferase zeta 1): enables, IEA; IBA; ISO

Identifier: GO:0016034
Parent terms: is a cis-trans isomerase activity
